Cell type: Cancer stem cell, Lung
Species: Homo sapiens
Database: CellMarker 2.0
Papers: Identification of CD133+/nestin+ putative cancer stem cells in non-small cell lung cancer. Biomedical papers of the Medical Faculty of the University Palacky, Olomouc, 2011 (PMID 21293543) | High expression of octamer-binding transcription factor 4A, prominin-1 and aldehyde dehydrogenase strongly indicates involvement in the initiation of lung adenocarcinoma resulting in shorter disease-free intervals. European journal of cardio-thoracic surgery : official journal of the European 2012 (PMID 22529186) | Prognostic value of cancer stem cell marker CD133 expression in non-small cell lung cancer: a systematic review. International journal of clinical and experimental pathology 2013 (PMID 24228135) | Cancer stem cell marker Musashi-1 rs2522137 genotype is associated with an increased risk of lung cancer. PloS one 2014 (PMID 24787949) | Clinical significance of putative cancer stem cell marker CD44 in different histological subtypes of lung cancer. Cancer biomarkers : section A of Disease markers 2014 (PMID 25335738) | Differential Expression of Cancer Stem Cell Markers ALDH1 and CD133 in Various Lung Cancer Subtypes. Cancer investigation 2015 (PMID 26046383) | CXCR7 mediates TGFbeta1-promoted EMT and tumor-initiating features in lung cancer. Oncogene 2015 (PMID 26212008) | Ciprofloxacin mediates cancer stem cell phenotypes in lung cancer cells through caveolin-1-dependent mechanism. Chemico-biological interactions 2016 (PMID 26947806)
Tissue: Lung
Condition: normal

Marker genes (9):
- SOX2 (SRY-box transcription factor 2): experiment (PMID 27150062)
- Nestin: experiment (PMID 21293543, 29517198)
- Musashi-1: experiment (PMID 24787949)
- ABCG2 (ATP binding cassette subfamily G member 2 (JR blood group)): experiment (PMID 26947806)
- CD44 (CD44 molecule (IN blood group)): experiment (PMID 25335738, 26212008, 26947806, 29190547)
- ALDH: experiment (PMID 22529186)
- ALDH1A1 (aldehyde dehydrogenase 1 family member A1): reported as ALDH1; experiment (PMID 26046383, 26947806, 28415606)
- PROM1 (prominin 1): reported as CD133; experiment (PMID 21293543, 22529186, 24228135, 26046383, 26947806)
- OCT4A: experiment (PMID 22529186)
